# saccharopine oxidase activity

Organism: Aspergillus nidulans FGSC A4
Source: Gene Ontology annotations
Aspect: molecular function
Evidence codes: IBA biological aspect of ancestor

Catalysis of the reaction: H2O + L-saccharopine + O2 = (S)-2-amino-6-oxohexanoate + H2O2 + L-glutamate.

Genes annotated directly: enables, IBA (4):
ANIA_03870, ANIA_06647, ANIA_08123, ANIA_08982

Identifier: GO:0051698
Parent terms: is a oxidoreductase activity, acting on the CH-NH group of donors, oxygen as acceptor
